polyol biosynthetic process
Homo sapiens, Harmonizome dataset GO Biological Process Annotations

The chemical reactions and pathways resulting in the formation of a polyol, any alcohol containing three or more hydroxyl groups attached to saturated carbon atoms. (Gene Ontology, GO_0046173)

Link: http://amigo.geneontology.org/amigo/term/GO:0046173
Set type: biological process
Association: gene-biological process associations from curated gene annotations
Measurement: association by literature curation

Genes (22):
- ACER1 (alkaline ceramidase 1)
- ACER2 (alkaline ceramidase 2)
- ACER3 (alkaline ceramidase 3)
- BPNT2 (3'(2'), 5'-bisphosphate nucleotidase 2)
- CYP27A1 (cytochrome P450 family 27 subfamily A member 1)
- CYP27B1 (cytochrome P450 family 27 subfamily B member 1)
- CYP2R1 (cytochrome P450 family 2 subfamily R member 1)
- CYP3A4 (cytochrome P450 family 3 subfamily A member 4)
- FGF2 (fibroblast growth factor 2)
- GBA1 (glucosylceramidase beta 1)
- GOT1 (glutamic-oxaloacetic transaminase 1)
- IMPA1 (inositol monophosphatase 1)
- IMPA2 (inositol monophosphatase 2)
- IP6K3 (inositol hexakisphosphate kinase 3)
- IPMK (inositol polyphosphate multikinase)
- ISYNA1 (inositol-3-phosphate synthase 1)
- LEP (leptin)
- PCK1 (phosphoenolpyruvate carboxykinase 1)
- PLCG2 (phospholipase C gamma 2)
- PTAFR (platelet activating factor receptor)
- SPTLC1 (serine palmitoyltransferase long chain base subunit 1)
- SPTLC2 (serine palmitoyltransferase long chain base subunit 2)
